# Diazoxide-resistant focal hyperinsulinism due to Kir6.2 deficiency

Organism: Homo sapiens
Source: Orphanet rare diseases and associated genes

A rare, congenital, isolated hyperinsulinism disorder characterized by diazoxide unresponsive recurrent episodes of hyperinsulinemic hypoglycemia resulting from an excessive insulin secretion by the pancreatic bêta-cells due to Kir6.2 deficiency. Hypoglycemia may lead to variable clinical manifestation, ranging from asymptomatic hypoglycemia revealed by routine blood glucose monitoring to macrosomia at birth, mild to moderate hepatomegaly and life-threatening hypoglycemic coma or status epilepticus, further leading to poor neurological outcome.

Associated genes (1):
- KCNJ11 (potassium inwardly rectifying channel subfamily J member 11): disease-causing germline mutation(s), PMID:21967988

Identifier: ORPHA:276603
Parent terms: is a Diazoxide-resistant focal hyperinsulinism
